# Post traumatic seizures

Organism: Homo sapiens
Source: DisGeNET, all sources
Class: Disease or Syndrome

Score below 0.1, mostly text-mined (8):
ADORA1, CYP2C9, GAD1, GAD2, GCLC, SLC12A2, UGCG, UGT1A6

UMLS: C2921125
